# PMC7668098-pnas.2011884117.sd12.xlsx-downregulated DE genes-Glu RNA Rh-down-DE Genes

Organism: Homo sapiens
Source: Enrichr library Rummagene signatures
Set type: gene sets mined from supplementary tables of open-access papers
Resource: https://rummagene.com/

Labelled down (814):
AAMDC, ABCB8, ABCC12, ABCG8, ABRACL, ACAA1, ACAD9, ACAT2, ACOT12, ACSS1, ADAM20, ADAMTS7, ADAMTS9, ADAT1, ADCY7, ADGRA2, ADGRA3, ADGRF5, ADGRG1, ADHFE1, ADI1, ADPRHL1, AFAP1L2, AHCY, AHSA1,
AIFM2, AKR7A2, AKR7A3, AKR7L, ALDH9A1, ALS2CL, AMER3, ANKLE1, ANKRD16, ANKRD37, ANKRD45, ANKRD7, ANXA7, APC2, APOD, APOL1, APOL2, ARHGAP18, ARHGAP19, ARHGAP25, ARHGAP27, ARHGEF26, ARHGEF28, ARL4A, ARMC5,
ARPP19, ART3, ASAH1, ASAH2, ASAP3, ASB8, ASIC3, ASIC4, ASS1, ATF7, ATG12, ATIC, ATP12A, ATP2A3, ATP5IF1, ATP6V1E2, AVEN, BAALC, BAG3, BCAR3, BCO2, BDH1, BET1, BID, BOC,
BOLA2, BOLA2B, BRD3OS, BRICD5, BRME1, BSPRY, BTD, BUB3, BUD31, C2CD4C, C5, CACHD1, CALCOCO1, CALCRL, CALN1, CAP1, CAP2, CAPN13, CARD11, CARTPT, CASP7, CASQ1, CASTOR2, CASTOR3P, CAT,
CBS, CCDC125, CCDC126, CCDC14, CCDC146, CCDC152, CCDC154, CCDC158, CCDC175, CCDC184, CCDC3, CCDC43, CCDC68, CCDC80, CCL28, CCNB1IP1, CCR10, CCZ1, CCZ1B, CD226, CD274, CD83, CDC25B, CDCA7, CDHR1,
CDHR2, CDR2, CEACAM19, CEBPD, CEBPZOS, CEND1, CENPP, CEP128, CFAP161, CFAP44, CFH, CFL2, CHAF1A, CHGB, CHRDL1, CHRNA4, CIAO1, CILP, CKAP2, CKMT2, CLHC1, CLSPN, CMPK2, CMSS1, CNKSR1,
COA5, COA7, COIL, COL18A1, COL28A1, COL2A1, COL5A2, COL5A3, COL7A1, COMMD2, COX15, COX17, CPOX, CPS1, CRAT, CREB3L1, CREG2, CRELD2, CRHR2, CRISPLD2, CRLF1, CROCC, CROT, CRTAM, CRYAB,
CRYGS, CSPG4, CSTPP1, CTSZ, CUBN, CUZD1, CYB561, CYB5B, CYP1A1, CYP1B1, CYP2C18, CYP2C19, CYP2C9, CYP2E1, CYP3A43, CYP3A5, CYTH1, DACH2, DCK, DDIT4L, DDRGK1, DDX19A, DDX60, DEPDC1, DHX34,
DHX37, DKK2, DLEU7, DLX5, DLX6, DNAAF1, DNAAF11, DNAH1, DNAH10, DNAH14, DNAH7, DNAJC12, DNAJC5G, DNALI1, DNASE1, DNPH1, DRAXIN, DRC9, DSE, DTX3, DTYMK, DUS1L, DUSP19, DZIP1L, E2F1,
EAF2, ECEL1, ECHDC2, EDNRA, EEF2KMT, EFCAB6, EFHD2, EHHADH, EIF3C, EIF3CL, ELAVL3, ENDOV, ENOX2, ENPEP, ENTPD6, EPB41L4A, EPCAM, ERAP1, ERBB2, ETS1, FADS6, FAM110B, FAM161A, FAM162B, FAM174A,
FAM185A, FAM86B1, FAM86B2, FANCL, FAS, FBXL12, FBXO2, FBXO44, FBXW12, FBXW5, FEZ2, FGD5, FGF17, FGF5, FHIP2B, FICD, FNDC5, FOXRED2, FSIP1, FYRD1, FZD6, GAA, GAMT, GARIN1A, GAS2,
GAS2L3, GAS6, GATD1, GATM, GDF10, GDF11, GIPC1, GJC1, GLDC, GLIS1, GLT8D2, GOLGA7B, GOLT1B, GPC5, GPR55, GPSM1, GPX3, GPX4, GRAMD2B, GRID2IP, GRINA, GSDME, GSS, GSTK1, GTPBP6,
GUSB, H2BC5, HACD1, HARS1, HAS1, HCN2, HCN3, HDDC2, HEATR4, HELB, HEMK2, HMGB1, HMGB2, HMGB3, HMGCLL1, HMGCS1, HOMER3, HOOK2, HPS1, HPSE, HS3ST4, HSD17B14, HSPA1L, HSPB8, HUNK,
IGF2BP3, IGFBP3, IGSF1, IKBKE, IL13RA2, IL16, IL17RC, IMPG2, INCENP, ING5, INSIG1, INSM1, IQCH, IQCN, IRAG2, ITGB8, ITPRID1, IZUMO4, JAK1, JHY, KCNJ16, KCNJ8, KCNJ9, KCNQ4, KCTD19,
KIF15, KIF24, KLC1, KLF13, KLHL14, KMO, KNSTRN, KPNA2, KREMEN1, KXD1, LAMC3, LAMTOR4, LEPR, LHPP, LIMA1, LIPH, LMCD1, LOXL2, LPIN3, LPXN, LRRC2, LRRC20, LRRC3, LRRFIP2, LRRIQ1,
LRRK1, LSM8, LSP1, LTBP3, LYPD6, MAEL, MAP3K20, MAPK12, MATCAP1, MCCC2, MCM3, MCTP2, MED22, MED9, MEOX2, MERTK, MESP1, METTL24, MINAR1, MIPOL1, MIS18BP1, MKKS, MKNK1, MLH1, MMP15,
MMS22L, MNDA, MNMIP1, MOB3A, MOBP, MON1B, MOSMO, MPG, MPO, MRNIP, MRPL10, MRPL28, MRPS18C, MRPS23, MRPS27, MRPS30, MSANTD4, MSH4, MSL1, MSMO1, MSTN, MTAP, MTBP, MTG1, MTUS1,
MTX3, MUC20, MXD3, MYBBP1A, MYBPC1, MYCN, MYH11, MYH3, MYLK4, MYO18B, MYO3B, NAAA, NDRG1, NDUFA5, NDUFB4, NDUFS5, NEB, NEDD9, NEXN, NFYC, NIBAN2, NINL, NIPSNAP3A, NIPSNAP3B, NLRP14,
NLRP3, NMU, NOAZFP, NOS2, NOX4, NPM2, NR1H3, NR2C2AP, NR2F6, NRSN2, NSL1, NT5C, NT5E, NTAQ1, NUDT2, NUP35, NUP42, NXPH1, OBSCN, OCM, OCM2, ODAD2, ODF2, OLR1, OR2M2,
OR2M3, OR2M5, OR2M7, OSGEP, OST4, OTUD1, OTULINL, PAIP2, PALLD, PAQR4, PARD6G, PARK7, PARP10, PARP14, PARP16, PARP2, PARP3, PARPBP, PAWR, PCDHGC3, PCNT, PDE6B, PDGFRB, PDPN, PDXK,
PDZRN3, PEG3, PERP, PET117, PGD, PHKG1, PHLDA3, PHPT1, PHYKPL, PI15, PICK1, PIGBOS1, PIK3CG, PILRB, PISD, PIWIL4, PKD1L1, PKD2L1, PKP2, PLAAT5, PLAC8L1, PLD1, PLPPR3, PLS1, PMVK,
POLE, POLE3, POLE4, POLR2J, POLR2J2, POLR2J3, POLR3H, POM121, POM121B, POM121C, POMP, POPDC3, POSTN, POU3F4, PPARG, PPDPF, PPM1M, PRCP, PRDX1, PRELID2, PRKAA2, PRKCD, PRKD2, PRKRIP1, PRLHR,
PRMT8, PRR7, PRRT4, PRRX1, PSD4, PSMG2, PSPH, PTGDR, PTGES2, PTGR1, PTH1R, PTH2R, PTK7, PTP4A3, PTPN18, PTPN22, PWWP3B, PYGL, PYHIN1, PYROXD2, QRICH2, QTRT1, RAB40A, RAB40AL, RAB40B,
RAB7B, RAB8A, RABEPK, RABGGTA, RAC1, RAD18, RASSF2, RASSF4, RBM11, RCCD1, RCL1, REC8, RECQL4, RELN, REV3L, RFNG, RFX8, RGN, RILPL2, RNASE1, RNASEL, RNF187, RNF212, RPAIN, RPAP2,
RPF2, RPL18, RPL19, RPL28, RPL38, RPL39, RPL39L, RPS15, RPS25, RPS27, RPS7, S100A6, SARDH, SAT1, SBDS, SCHIP1, SCN11A, SCNN1G, SCRG1, SDF4, SDHD, SEC14L4, SEC22B, SEMA5B, SERP1,
SERPINB6, SERPINF1, SERPING1, SH3BGRL, SHD, SHF, SHISA8, SIRT3, SKOR1, SLC12A8, SLC17A8, SLC26A8, SLC27A2, SLC27A3, SLC29A3, SLC30A10, SLC35A3, SLC38A11, SLC5A12, SLC7A5, SLC9A2, SLFN11, SLFN13, SLIT2, SMC1B,
SMIM10, SMIM10L2A, SMIM10L2B, SMOC1, SMPD4, SNCA, SNRNP70, SOHLH1, SORBS3, SP140, SP140L, SPAAR, SPART, SPATA20, SPATC1L, SPIDR, SPIN4, SRFBP1, SRRM3, ST6GALNAC3, STAT4, STAT6, STEAP1, STEAP1B, STK36,
STMN4, STOM, STPG1, STX2, STYXL1, SULT1A1, SULT1A2, SULT1A3, SULT1A4, SUOX, SUSD1, SYCP2L, SYF2, SYNPO2, TAS2R19, TAS2R20, TAS2R30, TAS2R31, TAS2R33, TAS2R36, TAS2R43, TAS2R45, TAS2R46, TAS2R50, TBC1D13,
TBCA, TBCCD1, TDRD9, TEDC2, TEX26, TF, TGFBR3, TGM1, THBS4, THUMPD1, TIMELESS, TIMM10B, TLK2, TM2D3, TMA7, TMA7B, TMED2, TMED9, TMEM14B, TMEM14C, TMEM14DP, TMEM14EP, TMEM160, TMEM182, TMEM200C,
TMEM232, TMEM234, TMEM44, TMEM50B, TMEM74B, TMEM80, TMEM9, TMIE, TOGARAM2, TOX2, TOX3, TP53I13, TPBG, TPM4, TRAF1, TRAPPC5, TRIM25, TRIM35, TRIM47, TRIM54, TRIM58, TRIOBP, TRO, TRPV1, TSC22D3,
TSR3, TTC34, TTLL6, TUBA1B, TUFM, UAP1L1, UBE2I, UBE2L6, UBXN10, UCP3, UNC5B, UNG, UPK3B, UPP1, UQCR10, UQCRQ, UROC1, USH2A, USP44, VARS2, VEPH1, VILL, VPS25, VPS4A, VSTM2A,
VSTM4, WARS1, WBP2NL, WDR18, WDR31, WDR53, WDR73, WDR75, WIPI1, WNT2B, WNT3, XKR8, XKR9, XRRA1, YEATS4, YJEFN3, YWHAH, ZBBX, ZBTB7B, ZC3H8, ZDHHC13, ZDHHC18, ZDHHC3, ZIC1, ZMAT2,
ZMYND19, ZNF260, ZNF280B, ZNF469, ZNF780A, ZNF780B, ZNF786, ZNF880, ZNG1A, ZNG1B, ZNG1C, ZNG1E, ZNG1F, ZSWIM7

Study: PMC7668098
